# Liver_Chan09_15genes

Organism: Homo sapiens
Source: GeneSigDB
Tissue: Liver
Study organism: Human
Platform: Affy HuGene 1_0 st v1
Source paper: PMID 19749797, Table11

Table 1. Aberrantly expressed genes earlier identified in HCC that are also aberrantly regulated by the HCC–TR mutants  Abbreviations: HCC  human hepatocellular carcinoma; TR  thyroid hormone receptor; WT  wild type.

Genes (15):
- PLAGL1 (PLAG1 like zinc finger 1)
- HDAC5 (histone deacetylase 5)
- GPC3 (glypican 3)
- SERPINF2 (serpin family F member 2)
- TIMP3 (TIMP metallopeptidase inhibitor 3)
- PTAFR (platelet activating factor receptor)
- PCK1 (phosphoenolpyruvate carboxykinase 1)
- PROM1 (prominin 1)
- C1S (complement C1s)
- CAP2 (cyclase associated actin cytoskeleton regulatory protein 2)
- HMOX1 (heme oxygenase 1)
- CES1 (carboxylesterase 1)
- CSF1 (colony stimulating factor 1)
- HDAC1 (histone deacetylase 1)
- TTR (transthyretin)
